Transcription factor: Creb1 (cAMP responsive element binding protein 1)
Species: Rattus norvegicus
Database: TransmiR v3, literature

Activated microRNAs (1):
- rno-mir-376a: H9C2, ChIP, Luciferase reporter assay; PMID 35217880
